Organism: Homo sapiens
Source: GenCC gene-disease validity submissions

Genes (1):
- GABRB2 (gamma-aminobutyric acid type A receptor subunit beta2): definitive (autosomal dominant, Illumina) PMID:25124326 PMID:27789573; strong (autosomal dominant, Labcorp Genetics (formerly Invitae)) PMID:11331371 PMID:25124326; strong (autosomal dominant, G2P) PMID:29100083; strong (autosomal dominant, PanelApp Australia) PMID:27789573 PMID:29100083

Disease: developmental and epileptic encephalopathy 92
Identifier: MONDO:0020631
